Set: HIV-1 early elongation complex formation
Species: Homo sapiens
Database: Enrichr library BioPlanet 2019
Set type: genes taking part in a curated pathway
Resource: https://tripod.nih.gov/bioplanet/

Genes (14):
- CTDP1 (CTD phosphatase 1)
- ERCC2 (ERCC excision repair 2, TFIIH core complex helicase subunit)
- ERCC3 (ERCC excision repair 3, TFIIH core complex helicase subunit)
- GTF2H1 (general transcription factor IIH subunit 1)
- GTF2H2 (general transcription factor IIH subunit 2)
- GTF2H3 (general transcription factor IIH subunit 3)
- GTF2H4 (general transcription factor IIH subunit 4)
- NCBP1 (nuclear cap binding protein subunit 1)
- NCBP2 (nuclear cap binding protein subunit 2)
- NELFA (negative elongation factor complex member A)
- NELFB (negative elongation factor complex member B)
- NELFCD (negative elongation factor complex member C/D)
- NELFE (negative elongation factor complex member E)
- SUPT4H1 (SPT4 homolog, DSIF elongation factor subunit)
